EXOC6B
Homo sapiens, miEAA, NPInter mature

microRNAs (2):
hsa-miR-331-3p, hsa-miR-25-3p
